microRNA set: AADN04002678.1
Species: Gallus gallus
Database: miEAA, miRBase Chromosomes mature

microRNAs (2):
- gga-miR-7478-5p
- gga-miR-7478-3p
